Organism: Rattus norvegicus
Source: miEAA, GO Annotations indirect mature

microRNAs (2):
rno-miR-221-3p, rno-miR-222-3p

microRNA set: regulation of cell cycle G1/S phase transition (GO:1902806)
